GO term: methylmalonyl-CoA epimerase activity
Species: Canis lupus familiaris
Database: Gene Ontology annotations
Description: Catalysis of the reaction: (R)-methylmalonyl-CoA = (S)-methylmalonyl-CoA.
Identifier: GO:0004493
Parent terms: is a racemase and epimerase activity
Aspect: molecular function
Evidence codes: IBA biological aspect of ancestor; IEA electronic annotation

Genes annotated directly (1):
- MCEE (methylmalonyl-CoA epimerase): enables, IEA; IBA
